Gene set: pre-autophagosomal structure
Species: Homo sapiens
Database: Harmonizome dataset COMPARTMENTS Curated Protein Localization Evidence Scores
Description: A punctate structure localized in the vicinity of the vacuole that is required for the formation of autophagosomes. (Gene Ontology, GO_0000407)
Set type: cellular component
Association: protein-cellular component associations by integrating evidence from manual literature curation
Measurement: association by literature curation

Genes (19):
- ATG5 (autophagy related 5)
- ATG2A (autophagy related 2A)
- WIPI1 (WD repeat domain, phosphoinositide interacting 1)
- WIPI2 (WD repeat domain, phosphoinositide interacting 2)
- ZFYVE1 (zinc finger FYVE-type containing 1)
- ATG9A (autophagy related 9A)
- RB1CC1 (RB1 inducible coiled-coil 1)
- ATG14 (autophagy related 14)
- ATG101 (autophagy related 101)
- ULK1 (unc-51 like autophagy activating kinase 1)
- ULK3 (unc-51 like kinase 3)
- ULK2 (unc-51 like autophagy activating kinase 2)
- ATG13 (autophagy related 13)
- ATG12 (autophagy related 12)
- ATG7 (autophagy related 7)
- ATG2B (autophagy related 2B)
- SQSTM1 (sequestosome 1)
- NBR1 (NBR1 autophagy cargo receptor)
- VMP1 (vacuole membrane protein 1)
